# GO0042834 peptidoglycan binding

Organism: Mus musculus
Source: miEAA, miRWalk GO mature

microRNAs (1):
- mmu-miR-124-3p
